Organism: Mus musculus
Source: Gene Ontology annotations
Aspect: molecular function
Evidence codes: IEA electronic annotation; IMP mutant phenotype; ISO sequence orthology; ISS sequence or structural similarity

Genes annotated directly (1):
- Aldh7a1: enables, IMP (part of L-lysine catabolic process) PMID:32969477; IMP (part of non-proteinogenic amino acid catabolic process) PMID:32969477; IMP (part of amino acid catabolic process) PMID:32969477; IEA; 2 more

GO term: L-aminoadipate-semialdehyde dehydrogenase [NAD(P)+] activity
Catalysis of the reaction: (S)-2-amino-6-oxohexanoate + NAD(P)+ + H2O = L-2-aminoadipate + NAD(P)H + 2 H+.
Identifier: GO:0004043
Synonyms: L-aminoadipate-semialdehyde dehydrogenase activity
Parent terms: is a aldehyde dehydrogenase [NAD(P)+] activity
